sensitive to phloxine B
Schizosaccharomyces pombe, PomBase single-locus phenotype annotations

A phenotype observed in the vegetative growth phase of the life cycle in which cells show increased sensitivity to phloxine B. Cells stop growing (and may die) at a concentration of phloxine B that allows wild type cells to grow.

Identifier: FYPO:0007929
Synonyms: sensitive to phloxine B during vegetative growth
Parent terms: is a increased sensitivity to chemical during vegetative growth

Genes whose perturbation gives this phenotype (4):
- dad2 (DASH complex subunit Dad2): dad2delta (deletion, cell growth assay) PMID:34984977
- ppr4 (translation regulator Ppr4): ppr4delta (deletion, cell growth assay) PMID:34984977
- pyp1 (protein tyrosine phosphatase Pyp1): pyp1delta (deletion, cell growth assay) PMID:34984977
- sod1 (superoxide dismutase Sod1): sod1delta (deletion, cell growth assay) PMID:15645504
